nucleosome
Aspergillus nidulans FGSC A4, Gene Ontology annotations

A complex comprised of DNA wound around a multisubunit core and associated proteins, which forms the primary packing unit of DNA into higher order structures.

Identifier: GO:0000786
Parent terms: is a protein-DNA complex; part of chromatin
Child terms with annotated genes: CENP-A containing nucleosome (2)
Aspect: cellular component
Evidence codes: IBA biological aspect of ancestor; IEA electronic annotation

Genes annotated directly (2):
- htaA: part of, IBA; IEA
- htz1 (histone H2AZ): part of, IBA; IEA

Genes annotated directly: part of, IEA (8):
- esa1
- hhoA
- hhfB
- htbA
- dot1 (histone methyltransferase DOT1)
- hhtA (histone H3)
- hhfA
- ANIA_06554 (histone H3 family protein)
